stearic acid
Homo sapiens, DrugCentral

Targets (4):
- FABP4 (fatty acid binding protein 4): pKd 4.1; cytosolic other
- PPARG (peroxisome proliferator activated receptor gamma): pIC50 4.52; nuclear hormone receptor
- PPARD (peroxisome proliferator activated receptor delta): pIC50 5.22; nuclear hormone receptor
- PPARA (peroxisome proliferator activated receptor alpha): pIC50 5.96; nuclear hormone receptor
